Organism: Homo sapiens
Source: miEAA, GO Annotations indirect mature

microRNAs (82):
hsa-miR-4676-3p, hsa-miR-122b-3p, hsa-miR-892c-3p, hsa-miR-4756-5p, hsa-miR-4456, hsa-miR-6769a-5p, hsa-miR-8063, hsa-miR-1283, hsa-miR-3688-5p, hsa-miR-4654, hsa-miR-6751-5p, hsa-miR-3613-3p, hsa-miR-6752-5p, hsa-miR-4467, hsa-miR-3143, hsa-miR-3620-3p, hsa-miR-7110-5p, hsa-miR-4708-3p, hsa-miR-1468-3p, hsa-miR-6868-3p, hsa-miR-1321, hsa-miR-3065-3p, hsa-miR-5003-5p, hsa-miR-6803-5p, hsa-miR-543,
hsa-miR-4769-5p, hsa-miR-6769b-5p, hsa-miR-6722-3p, hsa-miR-1205, hsa-miR-452-5p, hsa-miR-124-3p, hsa-miR-490-3p, hsa-miR-4320, hsa-miR-1250-3p, hsa-miR-548p, hsa-miR-8072, hsa-miR-6507-3p, hsa-miR-5089-5p, hsa-miR-4441, hsa-miR-548bb-3p, hsa-miR-4668-3p, hsa-miR-192-5p, hsa-miR-3675-3p, hsa-miR-548d-3p, hsa-miR-6842-5p, hsa-miR-4739, hsa-miR-21-3p, hsa-miR-4275, hsa-miR-548ac, hsa-miR-637,
hsa-miR-383-3p, hsa-miR-7851-3p, hsa-miR-6852-5p, hsa-miR-20a-5p, hsa-miR-944, hsa-miR-548z, hsa-miR-654-5p, hsa-miR-205-5p, hsa-miR-6838-3p, hsa-miR-215-5p, hsa-miR-92a-2-5p, hsa-miR-149-5p, hsa-miR-16-5p, hsa-miR-548h-3p, hsa-miR-6836-5p, hsa-miR-4766-3p, hsa-miR-4470, hsa-miR-6835-5p, hsa-miR-548as-3p, hsa-miR-3119, hsa-miR-1909-3p, hsa-miR-605-5p, hsa-miR-8485, hsa-miR-504-5p, hsa-miR-6871-3p,
hsa-miR-4270, hsa-miR-6132, hsa-miR-541-3p, hsa-miR-6754-5p, hsa-miR-4693-5p, hsa-miR-6809-5p, hsa-miR-3960

microRNA set: kinetochore binding (GO:0043515)
